GO term: mRNA catabolic process
Species: Danio rerio
Database: Gene Ontology annotations
Description: The chemical reactions and pathways resulting in the breakdown of mRNA, messenger RNA, which is responsible for carrying the coded genetic 'message', transcribed from DNA, to sites of protein assembly at the ribosomes.
Identifier: GO:0006402
Synonyms: mRNA breakdown; mRNA catabolism; mRNA degradation
Parent terms: is a RNA catabolic process; is a negative regulation of gene expression; is a mRNA metabolic process
Child terms with annotated genes: nuclear-transcribed mRNA catabolic process (62); mitochondrial mRNA catabolic process (1); polyuridylation-dependent mRNA catabolic process (3)
Aspect: biological process
Evidence codes: IBA biological aspect of ancestor; IEA electronic annotation; IMP mutant phenotype; ISS sequence or structural similarity

Genes annotated directly (8):
- ago3b (argonaute RISC catalytic component 3b): involved in, ISS
- cnot7 (CCR4-NOT transcription complex, subunit 7): acts upstream of or within, IMP PMID:28557307
- cnot9 (CCR4-NOT transcription complex subunit 9): involved in, IEA
- mettl16 (methyltransferase 16, N6-methyladenosine): involved in, ISS
- parn (poly(A)-specific ribonuclease (deadenylation nuclease)): involved in, IEA
- skic2 (SKI2 subunit of superkiller complex): involved in, IEA
- tbp (TATA box binding protein): involved in, IMP PMID:17703193
- ythdf2 (YTH N6-methyladenosine RNA binding protein F2): acts upstream of or within, IMP PMID:28192787 | involved in, ISS

Genes annotated directly: involved in, IBA (5):
- snd1 (staphylococcal nuclease and tudor domain containing 1)
- dis3l2 (DIS3 like 3'-5' exoribonuclease 2)
- cnot10 (CCR4-NOT transcription complex, subunit 10)
- angel2 (angel homolog 2 (Drosophila))
- dis3l (DIS3 like exosome 3'-5' exoribonuclease)

Further genes annotated to more specific terms (61):
- cnot1 (CCR4-NOT transcription complex, subunit 1)
- cnot2 (CCR4-NOT transcription complex, subunit 2)
- cnot3a (CCR4-NOT transcription complex, subunit 3a)
- cnot4a (CCR4-NOT transcription complex, subunit 4a)
- cnot6l (CCR4-NOT transcription complex subunit 6 like)
- dcp1a (decapping mRNA 1A)
- dcps (decapping enzyme, scavenger)
- dhx34 (DExH-box helicase 34)
- dis3 (DIS3 exosome endoribonuclease and 3'-5' exoribonuclease)
- edc3 (enhancer of mRNA decapping 3 homolog (S. cerevisiae))
- edc4 (enhancer of mRNA decapping 4)
- exosc1 (exosome component 1)
- exosc10 (exosome component 10)
- exosc2 (exosome component 2)
- exosc5 (exosome component 5)
- exosc6 (exosome component 6)
- exosc9 (exosome component 9)
- hbs1l (HBS1 like translational GTPase)
- lsm7 (LSM7 homolog, U6 small nuclear RNA and mRNA degradation associated)
- magoh (mago homolog, exon junction complex subunit)
- nbas (NBAS subunit of NRZ tethering complex)
- ncbp2 (nuclear cap binding protein subunit 2)
- nocta (nocturnin a)
- noctb (nocturnin b)
- nucleolin (nucleolin multifunctional protein)
- pabpn1l (PABPN1 like, cytoplasmic)
- pan2 (poly(A) specific ribonuclease subunit PAN2)
- pan3 (poly(A) specific ribonuclease subunit PAN3)
- patl1 (PAT1 homolog 1, processing body mRNA decay factor)
- patl2 (PAT1 homolog 2)
- pde12 (phosphodiesterase 12)
- pelo (pelota mRNA surveillance and ribosome rescue factor)
- pnrc1 (proline-rich nuclear receptor coactivator 1)
- pnrc2 (proline-rich nuclear receptor coactivator 2)
- pym1 (PYM homolog 1, exon junction complex associated factor)
- rc3h1b (ring finger and CCCH-type domains 1b)
- samd4a (sterile alpha motif domain containing 4A)
- sb:cb81 (sb:cb81)
- skic3 (SKI3 subunit of superkiller complex)
- skic8 (SKI8 subunit of superkiller complex)
- smg1 (SMG1 nonsense mediated mRNA decay associated PI3K related kinase)
- smg5 (SMG5 nonsense mediated mRNA decay factor)
- smg6 (SMG6 nonsense mediated mRNA decay factor)
- smg7 (SMG7 nonsense mediated mRNA decay factor)
- smg8 (SMG8 nonsense mediated mRNA decay factor)
- smg9 (SMG9 nonsense mediated mRNA decay factor)
- supv3l1 (SUV3-like helicase)
- swt1 (SWT1 RNA endoribonuclease homolog)
- tut1 (terminal uridylyl transferase 1, U6 snRNA-specific)
- tut4 (terminal uridylyl transferase 4)
- upf1 (UPF1 RNA helicase and ATPase)
- upf2 (UPF2 regulator of nonsense mediated mRNA decay)
- upf3a (UPF3A regulator of nonsense mediated mRNA decay)
- upf3b (UPF3B regulator of nonsense mediated mRNA decay)
- xrn1 (5'-3' exoribonuclease 1)
- xrn2 (5'-3' exoribonuclease 2)
- zcchc7 (zinc finger, CCHC domain containing 7)
- zfp36l1a (ZFP36 like 1 zinc finger CCCH-type a)
- zfp36l2 (ZFP36 like 2 zinc finger CCCH-type)
- zgc:114130 (zgc:114130)
- zgc:162730 (zgc:162730)
